Organism: Homo sapiens
Source: Harmonizome dataset HuGE Navigator Gene-Phenotype Associations
Set type: phenotype
Association: gene-phenotype associations by automated GWAS curation
Measurement: genetic association by text-mining

Genes (10):
SLC6A4, ESR1, F5, MTHFR, EDNRA, LTA, APOE, F2, COMT, TNF

Set: Tension-Type Headache
A type of headache that last hours with continuous pain of mild or moderate intensity, bilateral location, a pressing/tightening (non-pulsating) quality and that is not aggravated by routine physical activity such as walking or climbing stairs. (Human Phenotype Ontology, HP_0012228)
